# MTREC complex

Organism: Canis lupus familiaris
Source: Gene Ontology annotations
Aspect: cellular component
Evidence codes: IEA electronic annotation

Protein complex formed by an RNA binding protein Red1, an RNA helicase Mtl1, Red5, Rmn1, Iss10/Pir1, and Ars2/Pir2. This complex is required for the recruitment of the nuclear exosome to Mmi1 nuclear focus. It is likely related to the human CBCN complex. This complex is also known as RNA silencing (NURS) complex.

Genes annotated directly (1):
- ZFC3H1 (zinc finger C3H1-type containing): part of, IEA

Identifier: GO:1990477
Synonyms: Mtl1-Red1 core complex; NURS complex; PAXT complex
Parent terms: is a nuclear protein-containing complex
